# Rab GDP-dissociation inhibitor activity

Organism: Dictyostelium discoideum
Source: Gene Ontology annotations
Aspect: molecular function
Evidence codes: IBA biological aspect of ancestor; IEA electronic annotation

Prevents the dissociation of GDP from the small GTPase Rab, thereby preventing GTP from binding.

Genes annotated directly (1):
- DDB_G0268034 (Rab GDP dissociation inhibitor alpha): enables, IEA; IBA

Identifier: GO:0005093
Parent terms: is a GDP-dissociation inhibitor activity
